Phenotype: Widened interpedicular distance
Species: Homo sapiens
Database: Human Phenotype Ontology gene annotations
Description: An increase in the distance between vertebral pedicles, which are the two short, thick processes, which project backward, one on either side, from the upper part of the vertebral body, at the junction of its posterior and lateral surfaces.
Identifier: HP:0012679
Parent terms: is a Vertebral arch anomaly

Genes with this phenotype in their diseases (1):
- FGFR3 (fibroblast growth factor receptor 3): hypochondroplasia (OMIM:146000, 2/2)
